MP:0000275 heart hyperplasia
Mus musculus, Enrichr library MGI Mammalian Phenotype 2017

Set type: genes associated with a phenotype

Genes (9):
- Abl1 (Abl proto-oncogene 1, non-receptor tyrosine kinase)
- Ackr3 (atypical chemokine receptor 3)
- Braf (B-Raf proto-oncogene, serine/threonine kinase)
- Cdkn1b (cyclin dependent kinase inhibitor 1B)
- Cxadr (coxsackie virus and adenovirus receptor)
- Dusp6 (dual specificity phosphatase 6)
- Hopx (HOP homeobox)
- Igf2r (insulin-like growth factor 2 receptor)
- Kras (Kras proto-oncogene, GTPase)
